PMC10379230__F5
Homo sapiens, Harmonizome dataset PFOCR Pathway Figure Associations 2024

Isoflurane Anesthesia’s Impact on Gene Expression Patterns of Rat Brains in an Ischemic Stroke Model (Pathway Figure Optical Character Recognition, )

Study: PMC10379230
Link: https://pfocr.wikipathways.org/figures/PMC10379230__F5.html
Set type: pathway
Association: protein-pathway associations extracted from figures in published literature
Measurement: association by literature curation

Genes (13):
- APOLD1 (apolipoprotein L domain containing 1)
- BCL6B (BCL6B transcription repressor)
- DUSP1 (dual specificity phosphatase 1)
- EGR2 (early growth response 2)
- GPR22 (G protein-coupled receptor 22)
- LIFR (LIF receptor subunit alpha)
- LRRC58 (leucine rich repeat containing 58)
- NR4A1 (nuclear receptor subfamily 4 group A member 1)
- RANBP2 (RAN binding protein 2)
- SOST (sclerostin)
- SULT1A1 (sulfotransferase family 1A member 1)
- WFS1 (wolframin ER transmembrane glycoprotein)
- ZBTB41 (zinc finger and BTB domain containing 41)
